Organism: Rattus norvegicus
Source: Rat Genome Database disease ontology annotations
Evidence codes: ISO sequence orthology; ISS sequence or structural similarity

Genes annotated directly (10):
- Snca (synuclein alpha): ISO from CTD PMID:19576930
- Pklr (pyruvate kinase L/R): ISO PMID:9677056
- Tnf (tumor necrosis factor): severity, ISO PMID:15919211
- Il4 (interleukin 4): ISO PMID:21223590
- Ttn (titin): ISO from ClinVar PMID:25741868
- Ace (angiotensin I converting enzyme): ISO from CTD PMID:12359135
- Gba1 (glucosylceramidase beta 1): ISO from ClinVar PMID:10079102; ISO from CTD PMID:10757640; ISO PMID:17059888; 6 more
- Elp1 (elongator acetyltransferase complex subunit 1): ISO from ClinVar PMID:28492532
- Chit1 (chitinase 1): ISO from CTD PMID:17464953; ISO PMID:27056270
- Prx (periaxin): ISO from ClinVar PMID:11133365

Further genes annotated to more specific terms (2):
Msh6, Psap

Disease: Gaucher's disease
A sphingolipidosis characterized by deficiency of the enzyme glucocerebrosidase which results in the accumulation of harmful quantities of the glycolipid glucocerebroside throughout the body, especially within the bone marrow, spleen and liver.
Identifier: DOID:1926
Synonyms: acid beta-glucosidase deficiency; acid beta-glucosidase deficiency disease; cerebroside lipidosis syndrome; chronic Gaucher disease; Gaucher disease; Gauchers Disease
Parent terms: is a sphingolipidosis
Child terms with annotated genes: Gaucher's disease type I (3); Gaucher's disease type II (2); Gaucher's disease type III (1); Gaucher's disease perinatal lethal (1); atypical Gaucher's disease due to saposin C deficiency (1)
